Organism: Mus musculus
Source: miEAA, GO Annotations indirect mature

microRNAs (2):
- mmu-miR-17-5p
- mmu-miR-3103-3p

microRNA set: enkephalin processing (GO:0034230)
